GO term: neuropilin binding
Species: Macaca mulatta
Database: Gene Ontology annotations
Description: Binding to a member of the neuropilin family.
Identifier: GO:0038191
Synonyms: neuropilin-binding; Nrp binding
Parent terms: is a signaling receptor binding
Aspect: molecular function
Evidence codes: IBA biological aspect of ancestor; IEA electronic annotation

Genes annotated directly (2):
- TAOK2 (TAO kinase 2): enables, IEA
- ABL1 (ABL proto-oncogene 1, non-receptor tyrosine kinase): enables, IEA

Genes annotated directly: enables, IBA (13):
SEMA4D SEMA3C SEMA3D SEMA4C SEMA4G SEMA4B SEMA3E SEMA3G SEMA3B SEMA3A SEMA3F SEMA4A SEMA4F

Shown not to apply (1):
- SEMA7A (semaphorin 7A): enables, IBA
